GO term: extrinsic component of phagophore assembly site membrane
Species: Homo sapiens
Database: Gene Ontology annotations
Description: The component of the phagophore assembly site membrane consisting of gene products and protein complexes that are loosely bound to one of its surfaces, but not integrated into the hydrophobic region.
Identifier: GO:0097632
Synonyms: extrinsic to phagophore assembly site membrane
Parent terms: is a extrinsic component of organelle membrane; part of phagophore assembly site membrane
Aspect: cellular component
Evidence codes: IBA biological aspect of ancestor; IDA direct assay

Genes annotated directly (1):
- ATG14 (autophagy related 14): is active in, IBA | located in, IDA PMID:21518905
